Organism: Homo sapiens
Source: GTRD 20.06
Method: at least one ChIP-seq meta-cluster of the factor in the promoter, -1000 to +100 bp from the transcription start site

Bound genes (595):
ZNF451, SOD2, DUS3L, LETMD1, HMGA2, TMEM106C, AC067969.2, STK36, GFM2, SLC44A4, ZNF23, UQCRC2, CHMP2A, ENSG00000279840, TMEM135, BTN2A2, NIPSNAP2, PFKM, NEURL4, TPM1, CCND3, MB, ENSG00000273269, CD9, FYN,
AL645941.1, METTL16, BUD31, PNPLA8, BOLA1, SNHG17, INTS2, PSME2, PODNL1, NEK4, CFAP65-AS1, ORMDL2, TTL, MRPL52, SNHG29, GTF3C6, MEST, SETD5, RCAN3, ENSG00000228265, CACNB3, DHRS4-AS1, SP2, LRCH4, ZNF462,
RHBDF1, VPS16, TNS2, LINC02345, RBCK1, ENSG00000255663, HTRA2, ZRANB3, SNHG1, UBE2K, CAV1, MRPS35, GON7, LTBP4, RBPMS, RNF25, RECQL, MRPL42, CHCHD5, NUP88, DCTPP1, TEFM, INO80B-WBP1, RPAIN, EML4,
SLC61A1, ENSG00000262302, RAB29, ZNF587B, ABRACL, UBE2F, IST1, ENSG00000271538, FRS2, RNA5SP358, ASIC1, ENSG00000256591, SHOC2, SULT1C2P2, ZNF862, LSR, RNF31, RNF121, R3HDM1, ENSG00000279409, IFT88, RGL2, SNORD59A, ENSG00000273184, PTPN23,
M6PR, ZBTB37, RBFOX2, NKD2, SUGP2, YIPF3, MMP14, ZNF546, SLC3A2, AVEN, XNDC1N, PTPRF, INTS4, HDAC7, CSKMT, MIR6165, ZNF639, RTN4IP1, GRHL2-DT, WDR12, ATP6V1D, CNTNAP1, LTA4H, ATL2, ACTR3,
ABCC5, AK1, ZNF107, CALM2, ENSG00000228393, SMG7-AS1, EIF2S1, SQSTM1, TTC24, AP000781.1, TTYH3, NAMPT, IKZF5, SNORD27, RALY, MAP3K12, PRSS2, ASTN2, AGPAT3, NUFIP2, ARMC6, CASC11, NARS2, SLC12A6, SEC31A,
WDR6, DNAAF19, THUMPD3-AS1, AL360012.1, AP2S1, HLA-DMA, SLC25A37, VEZT, AC108134.2, MIR4512, RAB5B, EBNA1BP2, PNPO, TRIP4, LRRC49, PMEL, SNORA57, ADGRE2, ATN1, ABCC3, AL121672.1, PLEC, TMEM67, THAP5, MSL1,
TAFA2, BRD2, CCR10, ENSG00000283549, PIH1D1, ARHGEF16, TTC33, OCIAD1, ZFYVE16, CA5BP1, GFAP, ENSG00000279879, PARP14, RBM6, POU6F1, MED15, ARFGEF2, RAD52, EMC10, PPP1R11, SLC7A8, NRDC, EIF2B1, DNAJC25, ELAC2,
ENSG00000259349, ST3GAL3, CASP6, LOC101927687, BMS1, NPHS1, AC084809.1, MBD1, ARHGEF2, ENSG00000280331, CHP1, ITPRIPL1, HOMER2, HSPG2, SLC7A7, MIR4645, PA2G4, SDHAF2, BBX, TBX3, ENSG00000277108, NT5DC2, EDRF1, WARS1, RAG1,
PPIL3, BBIP1, NBR1, SDSL, KALRN, TAX1BP1-AS1, IFT74-AS1, FAM187A, RPL37, CACNA1A, SMU1, AC142472.1, NQO2, CCT6A, PPCDC, NR1D1, AGTRAP, SLC39A8, CLDN7, RBM19, PTPA, SUB1, FAM13A, MBD6, ACTR3C,
MGAT1, NUDCD3, VPS52, RNF13, PCM1, GAS5, GALE, ZNF442, NLGN1, C1R, FAM221B, QTRT1, MYO15B, MIR375, CYB5B, LINC01011, CDC37, TFAP2A, Z93930.2, PPP3CA, NCOR2, RNU4-2, ENSG00000235930, TP53I3, ENSG00000259498,
VPS33B, EEF2, CCNB1, PUS7L, MAP1LC3B2, AC087280.2, COQ8B, PPP1R3F, AC115618.1, MRPL33, RNU11, YOD1, SIX5, SPATA1, LINC-ROR, YAP1, ANAPC5, ABCF2, TMTC2, STAU2, AC018761.2, PPFIA3, DAND5, PFKFB2, CLCN3,
RPL15, COX5B, MIR1293, SH3PXD2A-AS1, LINC02369, HILPDA-AS1, PITRM1, USP48, DNAJB9, MYO15A, EIF3D, IFT74, ACADSB, ENSG00000236200, COX18, ENSG00000137843, RPL23AP79, ALG5, UNC45A, AC003991.1, BZW1-AS1, ITPRID2, TUBB4B, HOXA10-AS, GDF11,
METTL15, RNF26, RPRD2, SHMT2, BKGD, AC023794.5, OXA1L, COPZ1, NIF3L1, FAM3D, HIF1AN, SLC38A12, UMAD1, EIF5, RPL26L1-AS1, ENSG00000231926, SON, ANTXR2, DDX41, UBE2F-SCLY, CNOT4, PEX12, ENSG00000227946, PIM1, MAML3,
ENSG00000256377, DGKE, RORA-AS1, TSPAN4, PPBPP1, MTMR4, ATAT1, AC016405.2, ANO2, IQCB1, AC105137.2, MCFD2, AC051619.7, TP53BP1, FCRLA, ACTG1, ENSG00000256643, TTC12, LOC105274304, GRHL2, EPHA1, GIN1, USP15, CEP83, RNF212B,
AC008731.1, MLF2, TMEM238L, SARNP, OXA1L-DT, HOXB3, PHAF1, ZFAND2A, BNIP1, CALCOCO1, SCARB1, LETM1, ZNF514, SEMA5A, EPS8, TIA1, SNX1, SPATA41, GPRC5B, ENSG00000268750, APLP1, PLXNB1, NUDT5, MBD5, KLHL28,
TARS1, LOC124902629, RPA3, ENSG00000270244, MAP2K3, CPSF7, NDUFA2, ST13, ABHD2, ENSG00000272384, DDIT3, UACA, AL353052.2, LINC02901, EXOSC8, EMC7, CAPZA2, TMT1B, KLRG1, SNORD25, SETDB2, LEKR1, PPIB, XPNPEP3, ENSG00000178636,
SRSF11, KRT8, KRTAP3-1, KIF18A, ENSG00000267340, SRCIN1, CNN3, ENSG00000247324, MTPN, USP53, THAP9-AS1, HOXB6, SCARB2, AC137834.2, TMIGD1, PCLAF, VANGL1, PCED1A, PPIP5K2, ACP2, KLF6, PDLIM2, LRFN3, EXOC3L4, C11orf98,
CIAO2A, FEM1A, ARSA, INO80B, FASTKD4, TINF2, MIR5579, PDCD11, RPS18, MCMBP, NKIRAS1, QRSL1, ANO6, ZGRF1, IK, DRC1, RAMAC, NFKBIB, AL136131.2, RBM7, LDLR, HILPDA, DNAJC25-GNG10, NR1H3, ADCK5,
ARRDC4, SP1, TOGARAM1, TARBP2, LNPK, S100A11, SMIM30, USP8, ORC4, FBXO41, NBEAL1, KIF9, GAL3ST1, WBP11, AC107976.1, ENSG00000282682, ENSG00000260742, ENSG00000259775, ENSG00000255432, ENSG00000279048, RNU2-18P, USH1C, LOC124902013, TMEM253, TOMM40,
PSPH, MTND5P10, RNF43, ZFYVE28, NSA2, RSL24D1, TTC39A, FBXO24, SNORD26, GARIN5A, ZBTB7C, NDUFB3, RAPGEF3, RIC8B, ENSG00000259238, GAPDH, GDF15, BDNF, ARL3, VIPR1, MZF1, LRIG2-DT, RBM3, CALM1, IFT56,
FYRD1, LSM1, HTT, PHF19, AC023509.3, PGBD4, IRAK4, FZD3, SRP68, PPP1R12A, NPAS1, MIR5700, SEC23IP, TOMM7, BCORL1, TMEM8B, PTPRO, CEP112, C12orf60, SMG7, FAM43A, MTIF2, TPP1, LARP7, ENSG00000267395,
CHMP2B, CIMAP1B, RPL7L1, SLAIN2, CNOT12, GRINA, ATP5F1B, FGD6, AL161756.1, DPPA5, EXD1, PAX3, UBXN10-AS1, MIDEAS, BZW1, TIPIN, ZHX2, NAT9, SERINC1, MPI, CDC42SE1, ORMDL3, EFTUD2, ZNF219, ENSG00000255966,
CCDC86, TBC1D23, GLP2R, INSIG2, NRM, SRCAP, CAB39L, SYT5, COPS7A, RPL26L1, MIR4795, CHAC1, AP3S2, AUP1, ULK1, AC005523.1, TRIOBP, ADHFE1, IVD, GABPB2

Factor: NKX2-3 (NK2 homeobox 3)
